negative regulation of T cell activation via T cell receptor contact with antigen bound to MHC molecule on antigen presenting cell
Canis lupus familiaris, Gene Ontology annotations

Any process that stops, prevents or reduces the frequency, rate or extent of T cell activation via T cell receptor contact with antigen bound to MHC molecule on antigen presenting cell.

Identifier: GO:2001189
Synonyms: negative regulation of T lymphocyte activation via T cell receptor contact with antigen bound to MHC molecule on antigen presenting cell; negative regulation of T-cell activation via T cell receptor contact with antigen bound to MHC molecule on antigen presenting cell; negative regulation of T-lymphocyte activation via T cell receptor contact with antigen bound to MHC molecule on antigen presenting cell
Parent terms: is a negative regulation of immune effector process; is a negative regulation of immune response; is a negative regulation of T cell activation; is a regulation of T cell activation via T cell receptor contact with antigen bound to MHC molecule on antigen presenting cell
Regulates: negatively regulates T cell activation via T cell receptor contact with antigen bound to MHC molecule on antigen presenting cell
Aspect: biological process
Evidence codes: IEA electronic annotation

Genes annotated directly (1):
- HAVCR2 (hepatitis A virus cellular receptor 2): involved in, IEA
